# BC032469 (TERT regulating lncRNA 1)

Organism: Homo sapiens
Source: LncTarD

Targets reported both ways (1):
- TERT (telomerase reverse transcriptase): Esophagus squamous cell carcinoma, cell proliferation(+);cell metastasis(+); Gastric cancer, ceRNA(miR-1207-5p), cell proliferation(+); PMID 27726103, 30223861, 26549025
